Organism: Schizosaccharomyces pombe
Source: PomBase single-locus phenotype annotations

Genes whose perturbation gives this phenotype (1):
- gcn5 (SAGA complex histone acetyltransferase catalytic subunit Gcn5): gcn5delta (deletion, Chromatin immunoprecipitation experiment) PMID:31260531

Phenotype: normal histone H3-K14 acetylation at protein coding gene during vegetative growth
A cellular process phenotype observed in the vegetative growth phase of the life cycle in which acetylation of lysine at position 14 of histone H3 in regions containing protein-coding genes is normal (i.e. indistinguishable from wild type).
Identifier: FYPO:0007219
Synonyms: normal histone H3-K14 acetylation at protein-coding gene during vegetative growth; normal histone H3K14 acetylation at protein coding gene during vegetative growth
Parent terms: is a normal histone H3-K14 acetylation during vegetative growth
